Arc
Mus musculus, miEAA, miRTarBase mature

microRNAs (3):
- mmu-miR-149-5p
- mmu-let-7b-5p
- mmu-miR-325-3p
